# Childhood Langerhans Cell Histiocytosis

Organism: Homo sapiens
Source: DisGeNET, all sources
Class: Neoplastic Process

Score 0.1 to 0.3 (1):
- BRAF (B-Raf proto-oncogene, serine/threonine kinase)

Score below 0.1, mostly text-mined (39):
MAP2K1, IL17A, CD1A, NOTCH1, S100A1, S100B, SMUG1, AR, ARAF, CCND1, BCL2, CSF2, EPHB2, GNA11, GNAQ, HLA-A, HLA-DRB1, IFNG, IFNGR1, IL1A, IL1B, JAK2, KIR2DL4, KIT, LIF,
MAP3K1, MME, NTRK3, TNFRSF11B, PDGFRA, MAPK1, CCL22, SPP1, TNF, U2AF1, CD83, POSTN, PLEKHA6, FOXP3

UMLS: C3899655
